Set: NCI-H2196
Species: Homo sapiens
Database: Harmonizome dataset COSMIC Cell Line Gene CNV Profiles
Description: disease: carcinoma; small cell lung cancer (lung primary) (Cell Line Ontology, CLO_0008063)
Set type: cell line
Association: gene-cell line associations by copy number variation of gene across cell lines
Measurement: copy number variation by microarray

Low copy number (5):
UGT2B28, LINC02693, FAM27E5, UBBP4, BTNL3
